# mitochondrial respiratory chain complex IV assembly

Organism: Dictyostelium discoideum
Source: Gene Ontology annotations
Aspect: biological process
Evidence codes: IBA biological aspect of ancestor; IEA electronic annotation; ISS sequence or structural similarity

The aggregation, arrangement and bonding together of a set of components to form respiratory chain complex IV (also known as cytochrome c oxidase) in the mitochondrial inner membrane.

Genes annotated directly (3):
- DDB_G0269220 (cytochrome c oxidase subunit VIb): acts upstream of or within, ISS
- DDB_G0276777 (hypothetical protein): involved in, IEA
- DDB_G0289203 (hypothetical protein): involved in, IEA; IBA

Genes annotated directly: involved in, IBA (4):
DDB_G0272302, DDB_G0288903, DDB_G0288831, DDB_G0281505

Identifier: GO:0033617
Synonyms: mitochondrial cytochrome c oxidase assembly; mitochondrial cytochrome c oxidase complex assembly
Parent terms: is a respiratory chain complex IV assembly; is a mitochondrial respiratory chain complex assembly
